EP300
Homo sapiens, miEAA, NPInter mature

microRNAs (169):
hsa-miR-302a-3p, hsa-miR-1226-3p, hsa-miR-449c-3p, hsa-miR-138-2-3p, hsa-miR-3145-3p, hsa-miR-148a-3p, hsa-miR-1224-3p, hsa-miR-3163, hsa-miR-764, hsa-miR-2054, hsa-miR-590-3p, hsa-miR-4311, hsa-miR-4271, hsa-miR-548w, hsa-miR-150-3p, hsa-miR-940, hsa-miR-137-3p, hsa-miR-513a-3p, hsa-miR-548d-3p, hsa-miR-1264, hsa-miR-548c-3p, hsa-miR-132-3p, hsa-miR-613, hsa-miR-219a-2-3p, hsa-miR-497-3p,
hsa-miR-557, hsa-miR-510-5p, hsa-miR-548h-5p, hsa-miR-561-3p, hsa-miR-4272, hsa-miR-423-3p, hsa-miR-506-3p, hsa-miR-578, hsa-miR-4328, hsa-miR-92a-1-5p, hsa-miR-7-1-3p, hsa-miR-1252-5p, hsa-miR-3149, hsa-miR-34b-3p, hsa-miR-188-3p, hsa-miR-548j-5p, hsa-miR-32-3p, hsa-miR-4254, hsa-miR-595, hsa-miR-770-5p, hsa-miR-195-3p, hsa-miR-604, hsa-miR-548e-3p, hsa-miR-516b-3p, hsa-miR-624-3p,
hsa-miR-136-3p, hsa-miR-2116-3p, hsa-miR-154-3p, hsa-miR-4465, hsa-miR-1253, hsa-miR-449b-3p, hsa-miR-630, hsa-miR-34c-3p, hsa-miR-149-3p, hsa-miR-645, hsa-miR-101-3p, hsa-miR-361-3p, hsa-miR-524-3p, hsa-miR-449a, hsa-miR-4282, hsa-miR-18a-3p, hsa-miR-616-3p, hsa-miR-4277, hsa-miR-19b-2-5p, hsa-miR-34a-3p, hsa-miR-1285-3p, hsa-miR-30a-3p, hsa-miR-518c-3p, hsa-miR-30b-3p, hsa-miR-1912-3p,
hsa-miR-335-3p, hsa-miR-302b-3p, hsa-miR-30d-3p, hsa-miR-373-3p, hsa-miR-1299, hsa-miR-543, hsa-miR-582-3p, hsa-miR-548n, hsa-miR-1825, hsa-miR-3188, hsa-miR-1260b, hsa-miR-484, hsa-miR-548i, hsa-miR-26b-3p, hsa-miR-3130-3p, hsa-miR-1914-3p, hsa-miR-607, hsa-miR-495-3p, hsa-miR-2053, hsa-miR-302f, hsa-miR-193b-3p, hsa-miR-494-3p, hsa-miR-615-3p, hsa-miR-1915-3p, hsa-miR-1305,
hsa-miR-337-3p, hsa-miR-888-3p, hsa-miR-551b-3p, hsa-miR-3173-3p, hsa-miR-1260a, hsa-miR-1279, hsa-miR-600, hsa-miR-181b-3p, hsa-miR-629-3p, hsa-miR-30e-3p, hsa-miR-3143, hsa-miR-433-3p, hsa-miR-507, hsa-miR-643, hsa-miR-19b-1-5p, hsa-miR-223-3p, hsa-miR-124-3p, hsa-miR-140-3p, hsa-miR-222-3p, hsa-miR-92b-3p, hsa-miR-548a-5p, hsa-miR-25-3p, hsa-miR-877-3p, hsa-miR-29a-3p, hsa-miR-24-2-5p,
hsa-miR-19a-3p, hsa-miR-205-3p, hsa-miR-212-3p, hsa-miR-555, hsa-miR-1304-5p, hsa-miR-4330, hsa-miR-23b-3p, hsa-miR-421, hsa-miR-891b, hsa-miR-431-3p, hsa-miR-889-3p, hsa-miR-30c-1-3p, hsa-miR-548x-3p, hsa-miR-26a-1-3p, hsa-miR-4307, hsa-miR-363-3p, hsa-miR-655-3p, hsa-miR-548b-3p, hsa-miR-26a-2-3p, hsa-miR-296-3p, hsa-miR-548t-5p, hsa-miR-186-3p, hsa-miR-574-3p, hsa-miR-18b-3p, hsa-miR-656-3p,
hsa-miR-498-5p, hsa-miR-148b-3p, hsa-miR-7-2-3p, hsa-miR-152-3p, hsa-miR-559, hsa-miR-367-3p, hsa-miR-3184-5p, hsa-miR-500a-3p, hsa-miR-548f-3p, hsa-miR-1297, hsa-miR-302d-3p, hsa-miR-642a-5p, hsa-miR-1206, hsa-miR-548a-3p, hsa-miR-511-5p, hsa-miR-548g-3p, hsa-miR-129-2-3p, hsa-miR-130b-3p, hsa-miR-374a-3p
